normal snRNA splicing
Schizosaccharomyces pombe, PomBase single-locus phenotype annotations

A cellular process phenotype observed in the vegetative growth phase of the life cycle in which small nuclear RNA (snRNA) splicing is normal (i.e. indistinguishable from wild type). All snRNA splicing may be normal, or one splicing of or more specific snRNA molecules may be specifically assayed.

Identifier: FYPO:0003469
Synonyms: normal snRNA splicing during vegetative growth
Parent terms: is a normal RNA processing; is a normal RNA splicing

Genes whose perturbation gives this phenotype (1):
- snu1 (ncRNA): snu1-U3C (nucleotide_mutation, Not assayed or wild type, gel electrophoresis) PMID:8665408; snu1-A1C (nucleotide_mutation, Not assayed or wild type, gel electrophoresis) PMID:8665408; snu1-A1G (nucleotide_mutation, Not assayed or wild type, gel electrophoresis) PMID:8665408
